# SPIC (Spi-C transcription factor)

Organism: Homo sapiens
Source: DoRothEA, low-confidence levels D and E
Confidence scale: A (highest, curated) to E (lowest, predicted from motifs or co-expression)

Confidence E, positive mode of regulation (417):
CACNB1 CLK4 CFLAR CSN2 ARHGAP11A PRKAG2 TM4SF1 IFT122 NFATC4 SMIM14 CHRNA5 GRM1 DYDC2 THNSL1 AMPH ELMO1 MGAT4A PHKA2 GPM6A PLCL2 MS4A7 FERMT3 PIK3CG CASP8 CPT2
PTPN3 MACC1 ESR1 ARID4B CFAP36 SLC25A32 IL18RAP AQP1 KCNA3 BNIP3L ODF4 SUGCT NUBPL SESTD1 HNRNPH3 FOXN2 ATF6B NLRP1 SLCO3A1 MED15 CNTRL SH3YL1 DOCK9 ZNF165 ATP6V0D1
MSANTD2 FAU UIMC1 CNR2 COL3A1 WRN MAGEF1 SYNE1 TRDMT1 DOCK2 SYP SULT2A1 KRTAP10-8 NEK10 CCDC33 CFAP57 LILRA6 EBNA1BP2 ST3GAL3 ANGPT2 FCRLA NR2C2AP RPS7 EIF4E2 COA6
MTUS2 SIDT1 H2AC12 AXDND1 HSD3B1 ADCY2 RPL6 IL18 WDR83 ZNF569 WHRN VCX3A SPATA4 SPMIP6 FNBP1L ARPC4 MGAT1 GPRC5C SLC25A34 IL4 OR8B8 RTCA RDH10 MRGPRX1 GSTCD
TRIB3 CSF1R LILRB2 KCNQ3 FOXP2 DBP WDR83OS CEP170 OR56A5 COBL CDKN2C CD180 ARHGAP15 RNF7 CCN3 ANGPTL4 SCN1A PLIN5 ZNF821 TMCO5A FNBP1 ZNF611 BTBD9 PEG3 ANTXR2
OR5T2 LILRA2 PRR16 SGO1 EPB41L4A IFNA2 MGST1 TNK2 SLC44A2 KHDC1 FGGY ABCB8 AP1S1 MPP7 CHL1 ZNF84 SELENOI KIAA0408 BNC2 UHRF2 ATF3 TOP2B GDA DNAJC19 GPA33
CYSLTR1 SQOR PLTP SNX5 RIMS1 AOC3 LARP4B PLXDC2 IL5RA RPL35 MRPL46 C1QA IKBIP PSMC3IP ALKBH8 ACSS3 MON2 ADGRF5 TMEM44 PABPC1 ZNF473 DCAF8L2 DMTF1 PNRC2 NUP35
SLC35E3 NRXN1 GYPC MAGEH1 EVI2B PECAM1 TEK CNR1 RAB3GAP2 ZNF705B ADGRL2 BLOC1S4 PDAP1 METAP1 HEXD IPCEF1 PRL TTLL9 CNTROB PHTF2 HTR3E VNN2 GLO1 MUC22 EPS8L2
H1-6 SLFN14 RNF181 CNTNAP4 FCGR1A MOV10L1 UROS KIAA0930 SF1 PHF12 CFTR TMPRSS13 B3GALT2 ZNF106 SPTY2D1 ABI2 OXCT1 RAPGEF4 LRRK2 PPDPFL CHRNA6 ORC2 FANCF TTLL3 ADPGK
IKZF3 ARHGAP10 OR8B12 VCX3B CCDC91 USP4 OSBPL3 GPR63 RBL2 CR1L RCHY1 DNASE2 TNS1 TNFAIP8 RRBP1 BRF2 ARMC8 ARHGAP19 RHCE FCGR1BP SERPINB3 IQCF2 NCF1 MPLKIP OR2W1
TADA3 DCAF4L2 CC2D1A TIAM1 LRRC23 GLS CERKL HESX1 KCNA10 MRPL49 PPCS TIGD1 PPIG PITPNM2 ARAF STAU2 WFDC10A NR3C1 ADCYAP1 INTS12 SRGAP3 LTB4R MS4A14 ZDHHC14 ZNF28
EIF2S3 NBPF11 MCCC1 POR FSTL4 TET3 ZNF71 SEMA3D GNAI3 CSF2RB ANKRD66 H1-5 ARFGEF1 CNDP1 TRAPPC1 TXNRD2 TINF2 LRRC37A2 MARCHF8 GALNT2 C4orf33 PLB1 PTPRN2 FIP1L1 PCDHGA4
PLD4 OGFOD3 IFRD1 PAMR1 PSG1 ARHGAP11B ANKRD30A SP110 ZNF705G NLGN4X VRK3 RPL7 PRKAA1 RHD GXYLT2 DOP1B KLHL13 TMT1A LRG1 HRH4 GPR161 CLEC4A PPP2R1A RBAK-RBAKDN SERINC1
MGME1 DICER1 CRYBB1 HDAC2 ZBTB18 LRBA VCY LILRA1 LEMD1 LRRC37A FOXA1 PDE4DIP MILR1 POLR2B EDEM2 BCCIP CD300LF CPE ENKUR RCC2 PAPLN SPHK1 ABL2 NAPG H2BC12
LRRC8E LONRF2 SAMD3 ANKRD42 KAT14 GABRR1 TMEM130 CD37 IL23R PGAP1 TMEM183A NEUROG2 GALNT17 TERB1 RGS12 NCKAP1L CBX1 MR1 PDGFRA ZC3H8 TASL UBE2S CXCL6 KCND1 PLEKHS1
CNGB3 MDC1 ALAS2 CDKN2A DAGLA BLNK DIAPH1 HTR7 FCRL2 ADGRF3 SPRR2A CYB561A3 GBP2 TRAPPC9 KMO VWA2 AQP7 ZNF462 GID4 FCGR2A ARMH3 RIN2 SYNE3 ITGB1BP2 MACROD2
NMRK1 SYT17 LCP1 ATN1 SPRR2G OR4S1 PRUNE1 CEBPE STX3 IL7R DET1 DNAJC10 ERCC6L2 COLEC10 THOC2 LILRB1 ZMYND12
